beta-aspartyl-peptidase activity
Xenopus laevis, Gene Ontology annotations

Catalysis of the cleavage of a beta-linked aspartic residue from the N-terminus of a polypeptide.

Identifier: GO:0008798
Parent terms: is a omega peptidase activity; is a threonine-type peptidase activity
Aspect: molecular function
Evidence codes: IEA electronic annotation; ISS sequence or structural similarity

Genes annotated directly (1):
- asrgl1.L (asparaginase like 1 L homeolog): enables, IEA; ISS
